Organism: Mus musculus
Source: MSigDB 2026.2.Mm, Mammalian Phenotype Ontology

Members (21):
- Pepd (peptidase D)
- Cmtm3 (CKLF-like MARVEL transmembrane domain containing 3)
- Cav1 (caveolin 1, caveolae protein)
- Hey2 (hairy/enhancer-of-split related with YRPW motif 2)
- Mybpc3 (myosin binding protein C, cardiac)
- Dmd (dystrophin, muscular dystrophy)
- Erp44 (endoplasmic reticulum protein 44)
- Morf4l1 (mortality factor 4 like 1)
- Pdgfrb (platelet derived growth factor receptor, beta polypeptide)
- Fgfr2 (fibroblast growth factor receptor 2)
- Myh6 (myosin, heavy polypeptide 6, cardiac muscle, alpha)
- Csrp3 (cysteine and glycine-rich protein 3)
- Tk2 (thymidine kinase 2, mitochondrial)
- Cav3 (caveolin 3)
- Fam120b (family with sequence similarity 120, member B)
- Foxm1 (forkhead box M1)
- Prickle1 (prickle planar cell polarity protein 1)
- Ecsit (ECSIT signalling integrator)
- Abl1 (Abl proto-oncogene 1, non-receptor tyrosine kinase)
- Aars1 (alanyl-tRNA synthetase 1)
- Tnnc1 (troponin C, cardiac/slow skeletal)

Gene set: MP_MYOCARDIAL_FIBER_DISARRAY
loss of the normal parallel alignment of cardiac myocytes, whereby adjacent myocytes are arranged obliquely or perpendicularly to each other around foci of interstitial collagen (plexiform fibrosis) in a pinwheel or herringbone pattern; disarray is characterized by regions of architectural disorganization of hypertrophied myocytes and distinct nuclear changes
Exact source: MP:0031131
